# Amyopathic dermatomyositis

Organism: Homo sapiens
Source: Enrichr library Rare Diseases AutoRIF Gene Lists
Set type: genes associated with a disease
Resource: https://amp.pharm.mssm.edu/geneshot/

Genes (89):
- ACR (acrosin)
- ADAM17 (ADAM metallopeptidase domain 17)
- ADM (adrenomedullin)
- AGA (aspartylglucosaminidase)
- AIP (AHR interacting HSP90 co-chaperone)
- ALB (albumin)
- ALX4 (ALX homeobox 4)
- ANG (angiogenin)
- ATM (ATM serine/threonine kinase)
- BCR (BCR activator of RhoGEF and GTPase)
- C3 (complement C3)
- C6 (complement C6)
- CCL11 (C-C motif chemokine ligand 11)
- CCL2 (C-C motif chemokine ligand 2)
- CD163 (CD163 molecule)
- CD34 (CD34 molecule)
- CD4 (CD4 molecule)
- CD68 (CD68 molecule)
- CD69 (CD69 molecule)
- CD86 (CD86 molecule)
- CDA (cytidine deaminase)
- CMAS (cytidine monophosphate N-acetylneuraminic acid synthetase)
- CRP (C-reactive protein)
- CX3CL1 (C-X3-C motif chemokine ligand 1)
- CXCL10 (C-X-C motif chemokine ligand 10)
- CXCL16 (C-X-C motif chemokine ligand 16)
- CXCR1 (C-X-C motif chemokine receptor 1)
- CXCR5 (C-X-C motif chemokine receptor 5)
- DBP (D-box binding PAR bZIP transcription factor)
- DSG1 (desmoglein 1)
- EMX2 (empty spiracles homeobox 2)
- FOXP3 (forkhead box P3)
- GAN (gigaxonin)
- HGF (hepatocyte growth factor)
- HLA-DQA1 (major histocompatibility complex, class II, DQ alpha 1)
- HMGCR (3-hydroxy-3-methylglutaryl-CoA reductase)
- HOXB1 (homeobox B1)
- HOXC11 (homeobox C11)
- HOXD3 (homeobox D3)
- HOXD4 (homeobox D4)
- ICAM1 (intercellular adhesion molecule 1)
- IFIH1 (interferon induced with helicase C domain 1)
- IL10 (interleukin 10)
- IL18 (interleukin 18)
- IL21 (interleukin 21)
- IL21R (interleukin 21 receptor)
- IL6 (interleukin 6)
- IRF7 (interferon regulatory factor 7)
- ISG15 (ISG15 ubiquitin like modifier)
- ITCH (itchy E3 ubiquitin protein ligase)
- KIT (KIT proto-oncogene, receptor tyrosine kinase)
- KL (klotho)
- KY (kyphoscoliosis peptidase)
- LGALS9 (galectin 9)
- LPL (lipoprotein lipase)
- MAGIX (MAGI family member, X-linked)
- MAL (mal, T cell differentiation protein (MAL blood group))
- MCL1 (MCL1 apoptosis regulator, BCL2 family member)
- MOK (MOK protein kinase)
- MORC3 (MORC family CW-type zinc finger 3)
- MPO (myeloperoxidase)
- MSC (musculin)
- MUC1 (mucin 1, cell surface associated)
- MYO18A (myosin XVIIIA)
- NMS (neuromedin S)
- PAPPA (pappalysin 1)
- PCNA (proliferating cell nuclear antigen)
- PEMT (phosphatidylethanolamine N-methyltransferase)
- POLE (DNA polymerase epsilon, catalytic subunit)
- PON1 (paraoxonase 1)
- PTPRC (protein tyrosine phosphatase receptor type C)
- PTS (6-pyruvoyltetrahydropterin synthase)
- PUF60 (poly(U) binding splicing factor 60)
- REN (renin)
- SNRPF (small nuclear ribonucleoprotein polypeptide F)
- SNRPN (small nuclear ribonucleoprotein polypeptide N)
- SSB (small RNA binding exonuclease protection factor La)
- TG (thyroglobulin)
- TGFB1 (transforming growth factor beta 1)
- TLR2 (toll like receptor 2)
- TLR3 (toll like receptor 3)
- TLR4 (toll like receptor 4)
- TLR7 (toll like receptor 7)
- TLR8 (toll like receptor 8)
- TLR9 (toll like receptor 9)
- TNF (tumor necrosis factor)
- TRIM33 (tripartite motif containing 33)
- WDFY4 (WDFY family member 4)
- WT1 (WT1 transcription factor)
